AMP binding
Mus musculus, Gene Ontology annotations

Binding to AMP, adenosine monophosphate.

Identifier: GO:0016208
Parent terms: is a adenyl ribonucleotide binding; is a anion binding; is a cation binding
Aspect: molecular function
Evidence codes: IBA biological aspect of ancestor; IEA electronic annotation; ISO sequence orthology; ISS sequence or structural similarity

Genes annotated directly (12):
- Acss1 (acyl-CoA synthetase short-chain family member 1): enables, IEA
- Ak8 (adenylate kinase 8): enables, IEA
- Aprt (adenine phosphoribosyl transferase): enables, ISO; IBA; IEA
- Cfap45 (cilia and flagella associated protein 45): enables, IEA
- Fbp1 (fructose bisphosphatase 1): enables, ISS; IEA; ISO
- H1f4 (H1.4 linker histone, cluster member): enables, ISO; IEA
- Mpped2 (metallophosphoesterase domain containing 2): enables, ISS; ISO; IEA
- Oxgr1 (oxoglutarate (alpha-ketoglutarate) receptor 1): enables, ISO PMID:15001573
- Prkag1 (protein kinase, AMP-activated, gamma 1 non-catalytic subunit): enables, ISS; IBA; ISO; IEA
- Prkag2 (protein kinase, AMP-activated, gamma 2 non-catalytic subunit): enables, IBA; ISO
- Prkag3 (protein kinase, AMP-activated, gamma 3 non-catalytic subunit): enables, IBA
- Pygl (liver glycogen phosphorylase): enables, IEA; ISO

Genes annotated directly: enables, ISO (8):
Prps1 Cyb5r3 Pygm Akap7 Prps1l3 Prps2 Lig4 Pfkm

Complexes and other annotated entities (7):
- AMPK complex, alpha1-beta1-gamma2 variant: enables, ISS
- AMPK complex, alpha1-beta1-gamma3 variant: enables, ISS
- AMPK complex, alpha1-beta2-gamma2 variant: enables, ISS
- AMPK complex, alpha1-beta2-gamma3 variant: enables, ISS
- AMPK complex, alpha2-beta1-gamma2 variant: enables, ISS
- AMPK complex, alpha2-beta1-gamma3 variant: enables, ISS
- AMPK complex, alpha2-beta2-gamma2 variant: enables, ISS
